Organism: Homo sapiens
Source: miEAA, NPInter precursor

microRNAs (3):
- hsa-mir-150
- hsa-mir-206
- hsa-mir-30c-1

microRNA set: NONHSAG031725
